Organism: Gallus gallus
Source: miEAA, miRBase Seed family mature

microRNAs (1):
- gga-miR-1774

microRNA set: CCCUGCU
